# meninx

Organism: Homo sapiens
Source: TISSUES (Jensen lab), knowledge channel; confidence from 1 to 5
Aspect: BrendaTissueOBO

Any of the three membranes that envelop the brain and spinal cord.

Genes annotated directly (1):
- SLC2A12 (solute carrier family 2 member 12): confidence 4, UniProtKB-RC

Identifier: BTO:0000144
Parent terms: part of brain; part of head; part of spinal cord
